GO term: malate metabolic process
Species: Escherichia coli K-12
Database: Gene Ontology annotations
Description: The chemical reactions and pathways involving malate, the anion of hydroxybutanedioic acid, a chiral hydroxydicarboxylic acid. The (+) enantiomer is an important intermediate in metabolism as a component of both the TCA cycle and the glyoxylate cycle.
Identifier: GO:0006108
Synonyms: malate metabolism
Parent terms: is a dicarboxylic acid metabolic process
Aspect: biological process
Evidence codes: IBA biological aspect of ancestor; IDA direct assay; IEA electronic annotation; IMP mutant phenotype

Genes annotated directly (5):
- dmlR (DNA-binding transcriptional regulator DmlR): acts upstream of or within, IMP PMID:17088549 | involved in, IMP PMID:20233924
- maeB (malate dehydrogenase (oxaloacetate-decarboxylating) (NADP(+))): involved in, IEA
- fumC (fumarase C): involved in, IBA
- dmlA (D-malate/3-isopropylmalate dehydrogenase (decarboxylating)): acts upstream of or within, IMP PMID:17088549 | involved in, IDA PMID:20233924
- mdh (malate dehydrogenase): acts upstream of or within, IDA PMID:4960671 | involved in, IEA
